Organism: Homo sapiens
Source: Harmonizome dataset HMDB Metabolites of Enzymes
Set type: metabolite
Association: protein-metabolite associations by manual literature curation
Measurement: association by literature curation

Genes (34):
- APOA1 (apolipoprotein A1)
- APOA4 (apolipoprotein A4)
- APOA5 (apolipoprotein A5)
- APOB (apolipoprotein B)
- APOC3 (apolipoprotein C3)
- APOE (apolipoprotein E)
- CD36 (CD36 molecule (CD36 blood group))
- CEL (carboxyl ester lipase)
- CES1 (carboxylesterase 1)
- CETP (cholesteryl ester transfer protein)
- CPT1A (carnitine palmitoyltransferase 1A)
- CPT1B (carnitine palmitoyltransferase 1B)
- CPT2 (carnitine palmitoyltransferase 2)
- DGAT1 (diacylglycerol O-acyltransferase 1)
- DGAT2 (diacylglycerol O-acyltransferase 2)
- LIPA (lipase A, lysosomal acid type)
- LIPC (lipase C, hepatic type)
- LIPE (lipase E, hormone sensitive type)
- LIPF (lipase F, gastric type)
- LIPG (lipase G, endothelial type)
- LPL (lipoprotein lipase)
- MGLL (monoglyceride lipase)
- MOGAT1 (monoacylglycerol O-acyltransferase 1)
- MOGAT2 (monoacylglycerol O-acyltransferase 2)
- MOGAT3 (monoacylglycerol O-acyltransferase 3)
- MTTP (microsomal triglyceride transfer protein)
- P4HB (prolyl 4-hydroxylase subunit beta)
- PLB1 (phospholipase B1)
- PNLIP (pancreatic lipase)
- PNLIPRP1 (pancreatic lipase related protein 1)
- PNLIPRP2 (pancreatic lipase related protein 2 (gene/pseudogene))
- PNPLA3 (patatin like domain 3, 1-acylglycerol-3-phosphate O-acyltransferase)
- PNPLA4 (patatin like domain 4, phospholipase and triacylglycerol lipase)
- SLC27A1 (solute carrier family 27 member 1)

Gene set: TG(20:3n6/18:3(9Z,12Z,15Z)/20:5(5Z,8Z,11Z,14Z,17Z))
Link: http://www.hmdb.ca/metabolites/HMDB53937
